Organism: Homo sapiens
Source: Enrichr library Rare Diseases AutoRIF Gene Lists
Set type: genes associated with a disease
Resource: https://amp.pharm.mssm.edu/geneshot/

Genes (21):
BGN, CCL20, CHST6, CTNS, CXCL1, DCN, IL17C, IL36G, ITCH, KRT1, KRT10, KRT12, KRT3, MAL, NIPA1, PI3, SLC4A11, TACSTD2, TGFBI, TNF, UBIAD1

Gene set: Ichthyosis lamellar autosomal dominant
